Set: Transmembrane transport of small molecules
Species: Homo sapiens
Database: Harmonizome dataset Reactome Pathways 2014
Link: http://www.reactome.org/PathwayBrowser/#/R-HSA-382551
Set type: pathway

Genes (614):
AAAS, ABCA10, ABCA12, ABCA2, ABCA3, ABCA4, ABCA6, ABCA7, ABCA8, ABCA9, ABCB1, ABCB10, ABCB5, ABCB6, ABCB7, ABCB8, ABCC1, ABCC10, ABCC11, ABCC2, ABCC3, ABCC4, ABCC5, ABCC6, ABCC8,
ABCC9, ABCD1, ABCD2, ABCD3, ABCD4, ABCG1, ABCG2, ABCG4, ABCG5, ABCG8, ADCY1, ADCY2, ADCY3, ADCY4, ADCY5, ADCY6, ADCY7, ADCY8, ADCY9, ALB, ANO1, ANO10, ANO2, ANO3, ANO4,
ANO5, ANO6, ANO7, ANO8, ANO9, ANXA2, APOA1, APOB, APOD, APOF, AQP1, AQP10, AQP11, AQP2, AQP3, AQP4, AQP5, AQP6, AQP7, AQP8, AQP9, ARHGEF9, ARL2, ARV1, ASIC1,
ASIC2, ASIC3, ASIC4, ASIC5, ATP10A, ATP10B, ATP10D, ATP11A, ATP11B, ATP11C, ATP12A, ATP1A1, ATP1A2, ATP1A3, ATP1A4, ATP1B1, ATP1B2, ATP1B3, ATP2A1, ATP2A2, ATP2A3, ATP2B1, ATP2B2, ATP2B3, ATP2B4,
ATP2C1, ATP2C2, ATP4A, ATP4B, ATP6AP1, ATP6V0A1, ATP6V0A2, ATP6V0A4, ATP6V0B, ATP6V0C, ATP6V0D1, ATP6V0D2, ATP6V0E1, ATP6V0E2, ATP6V1A, ATP6V1B1, ATP6V1B2, ATP6V1C1, ATP6V1C2, ATP6V1D, ATP6V1E1, ATP6V1E2, ATP6V1F, ATP6V1G1, ATP6V1G2,
ATP6V1G3, ATP6V1H, ATP7A, ATP7B, ATP8A1, ATP8A2, ATP8B1, ATP8B2, ATP8B3, ATP8B4, ATP9A, ATP9B, AVP, AVPR2, BEST1, BEST2, BEST3, BEST4, BSND, CARM1, CERK, CETP, CFTR, CHD9, CLCA1,
CLCA2, CLCA3P, CLCA4, CLCN1, CLCN2, CLCN3, CLCN4, CLCN5, CLCN6, CLCN7, CLCNKA, CLCNKB, CLIC2, COX11, COX14, COX16, COX18, COX19, COX20, COX4I1, COX5A, COX5B, COX6A1, COX6B1, COX6C,
COX7A2L, COX7B, COX7C, COX8A, CP, CRABP2, CREBBP, CYBRD1, CYCS, CYP7A1, CYP7B1, FABP6, FKBP1B, FLVCR1, FTH1, FTL, FXYD1, FXYD2, FXYD3, FXYD4, FXYD6, FXYD7, G6PC1, G6PC2, G6PC3,
GABRA1, GABRA2, GABRA3, GABRA4, GABRA5, GABRA6, GABRB1, GABRB2, GABRB3, GABRG2, GABRG3, GABRQ, GABRR1, GABRR2, GABRR3, GCK, GCKR, GLRA1, GLRA2, GLRA3, GLRA4, GLRB, GNAS, GNB1, GNB2,
GNB3, GNB4, GNB5, GNG10, GNG11, GNG12, GNG13, GNG2, GNG3, GNG4, GNG5, GNG7, GNG8, GNGT1, GNGT2, HELZ2, HEPH, HK1, HK2, HK3, HMOX1, HMOX2, HTR3A, HTR3B, HTR3C,
HTR3D, HTR3E, LCN1, LCN12, LCN15, LCN2, LCN9, LRPPRC, MCOLN1, MCOLN2, MCOLN3, MED1, MIP, MYO5B, NALCN, NCOA1, NCOA2, NCOA6, NEDD4L, NR1H4, NUP107, NUP133, NUP153, NUP155, NUP160,
NUP188, NUP205, NUP210, NUP214, NUP35, NUP37, NUP42, NUP43, NUP50, NUP54, NUP58, NUP62, NUP85, NUP88, NUP93, NUP98, OSTM1, PDZD11, PEX19, PEX3, PLAT, PLG, PLN, POM121, PPARA,
PRKACA, PRKACB, PRKACG, PRKAR1A, PRKAR1B, PRKAR2A, PRKAR2B, RAB11A, RAB11FIP2, RAE1, RAF1, RANBP2, RARA, RARB, RARG, RHAG, RHBG, RHCG, RPS27A, RXRA, RXRB, RXRG, RYR1, RYR2, RYR3,
S100A10, SCNN1A, SCNN1B, SCNN1D, SCNN1G, SCO1, SCO2, SEH1L, SGK1, SGK2, SGK3, SLC10A2, SLC10A6, SLC11A1, SLC11A2, SLC12A1, SLC12A2, SLC12A3, SLC12A4, SLC12A5, SLC12A6, SLC12A7, SLC13A1, SLC13A2, SLC13A3,
SLC13A4, SLC13A5, SLC14A1, SLC14A2, SLC15A1, SLC15A2, SLC15A3, SLC15A4, SLC16A1, SLC16A10, SLC16A3, SLC16A7, SLC16A8, SLC17A1, SLC17A3, SLC17A5, SLC17A6, SLC17A7, SLC17A8, SLC18A1, SLC18A2, SLC1A1, SLC1A2, SLC1A3, SLC1A4,
SLC1A5, SLC1A6, SLC1A7, SLC20A1, SLC20A2, SLC22A1, SLC22A11, SLC22A12, SLC22A15, SLC22A16, SLC22A17, SLC22A2, SLC22A3, SLC22A4, SLC22A5, SLC22A6, SLC22A7, SLC22A8, SLC24A1, SLC24A2, SLC24A3, SLC24A4, SLC24A5, SLC25A10, SLC26A1,
SLC26A2, SLC26A3, SLC26A6, SLC26A7, SLC26A9, SLC27A1, SLC27A4, SLC27A6, SLC28A1, SLC28A2, SLC28A3, SLC29A1, SLC29A2, SLC29A3, SLC29A4, SLC2A1, SLC2A10, SLC2A11, SLC2A12, SLC2A13, SLC2A2, SLC2A3, SLC2A4, SLC2A5, SLC2A6,
SLC2A7, SLC2A8, SLC2A9, SLC30A1, SLC30A2, SLC30A3, SLC30A5, SLC30A6, SLC30A7, SLC30A8, SLC31A1, SLC32A1, SLC33A1, SLC34A1, SLC34A2, SLC34A3, SLC35A1, SLC35A2, SLC35A3, SLC35B2, SLC35B3, SLC35B4, SLC35C1, SLC35D1, SLC35D2,
SLC36A1, SLC36A2, SLC37A4, SLC38A1, SLC38A2, SLC38A3, SLC38A4, SLC38A5, SLC39A1, SLC39A10, SLC39A14, SLC39A2, SLC39A3, SLC39A4, SLC39A5, SLC39A6, SLC39A7, SLC39A8, SLC3A1, SLC3A2, SLC40A1, SLC41A1, SLC41A2, SLC43A1, SLC43A2,
SLC44A1, SLC44A2, SLC44A3, SLC44A4, SLC44A5, SLC46A1, SLC47A1, SLC47A2, SLC4A1, SLC4A10, SLC4A2, SLC4A3, SLC4A4, SLC4A5, SLC4A7, SLC4A8, SLC4A9, SLC5A1, SLC5A11, SLC5A2, SLC5A3, SLC5A4, SLC5A5, SLC5A6, SLC5A7,
SLC5A8, SLC5A9, SLC67A1, SLC6A1, SLC6A11, SLC6A12, SLC6A13, SLC6A14, SLC6A15, SLC6A18, SLC6A19, SLC6A2, SLC6A20, SLC6A3, SLC6A5, SLC6A6, SLC6A7, SLC6A9, SLC7A1, SLC7A10, SLC7A11, SLC7A2, SLC7A3, SLC7A5, SLC7A6,
SLC7A7, SLC7A8, SLC7A9, SLC8A1, SLC8A2, SLC8A3, SLC8B1, SLC9A1, SLC9A2, SLC9A3, SLC9A4, SLC9A5, SLC9A6, SLC9A7, SLC9A8, SLC9A9, SLC9B1, SLC9B2, SLC9C1, SLC9C2, SLCO1A2, SLCO1B1, SLCO1B3, SLCO1C1, SLCO2A1,
SLCO2B1, SLCO3A1, SLCO4A1, SLCO4C1, SMARCD3, SRI, STEAP2, STEAP3, SURF1, TACO1, TBCD, TBL1X, TBL1XR1, TCIRG1, TF, TFRC, TGS1, TPCN1, TPCN2, TPR, TRDN, TRPA1, TRPC1, TRPC3, TRPC4,
TRPC4AP, TRPC5, TRPC6, TRPC7, TRPM1, TRPM2, TRPM3, TRPM4, TRPM5, TRPM6, TRPM7, TRPM8, TRPV1, TRPV2, TRPV3, TRPV4, TRPV5, TRPV6, TSC22D3, TTYH1, TTYH2, TTYH3, TUBB1, TUBB2A, TUBB2B,
TUBB3, TUBB4A, TUBB4B, TUBB6, UBA52, UBB, UBC, UNC79, UNC80, WNK1, WNK2, WNK3, WNK4, WWP1
